Gene set: hsa-miR-4529-5p
Species: Homo sapiens
Database: Harmonizome dataset TargetScan Predicted Nonconserved microRNA Targets
Link: http://www.targetscan.org/cgi-bin/targetscan/vert_70/targetscan.cgi?mirg=hsa-miR-4529-5p
Set type: microRNA
Association: target gene-microRNA associations predicted using nonconserved miRNA seed sequences
Measurement: association by computational motif search

Genes (314):
MYB, EEF1A1, TMEM25, ANKDD1A, OSBPL2, CD33, PKP3, SNX5, LOXL1, PAK1, TEX36, LZTFL1, DIO1, LONRF1, BCAS1, CNTLN, SMIM5, FOCAD, ZNF428, PLIN1, CDCP2, WDR20, GNA14, PDE7A, HEATR5B,
EGR1, ZNF266, SIRT7, ZNF564, COX15, KIRREL2, GAS2L2, OVOL2, GRK6, TMEM268, PDK4, EGLN1, GASK1A, CDH23, PRRC2C, ACTL7B, IL17RA, TMEM179, AFF1, AGO2, AADAT, UNC5D, LY6K, CDC25C, IL1RAP,
PLEKHG1, ZBP1, CKAP2L, TIMCC, P2RY2, DIXDC1, NDUFA10, MEOX1, GRIN2B, SMAD1, OPHN1, SQSTM1, FAF2, ALG10, PLA2G4C, RASSF4, RRAS2, SS18L1, RND1, IL13RA1, RNFT2, RAB42, SLC11A2, CBLL1, SLC6A20,
HPCAL4, FIGNL1, EPS8L1, TSPAN9, DOK2, PDHX, STK25, COMMD2, PDE4DIP, SLC9D1, SEZ6L, BRMS1L, LDB3, HSPA12A, FADS2, SRP72, DBNL, C1QTNF3, TXLNG, DZIP1L, SLC39A3, GDPD5, ATP1B2, POLR1E, LARS2,
TIRAP, FOXA3, FNBP4, TOR2A, TSPAN18, MYLK4, FBXO17, MARCKS, TRAPPC6B, SHISA9, MR1, SNED1, PEF1, KRTAP2-2, RUFY2, SAMHD1, RNF186, PPAN-P2RY11, NEMP1, SMIM12, CCDC9B, PDXP, VCAN, P2RY11, REEP2,
CACNA2D2, UMPS, STAU1, SLC35F3, VWF, ZNF473, LRCH1, ASXL1, LAMC1, UBE2Q1, PXMP4, EHD3, PER2, AMBP, LUZP2, SLC22A11, CCDC33, TECPR1, ZFAT, NEDD9, SPOPL, ROCK2, SCN9A, PTPN3, PEAK3,
ZMPSTE24, NPAS4, TRIM38, PRKRA, UNC119B, VASN, NIPAL3, UNC5B, PIP4K2C, JUN, NLRX1, SOX8, CRIP2, MINDY3, B3GAT1, VTA1, AKNA, TMEM54, PITPNM3, EHMT2, NINJ1, SCN4B, AHNAK2, IGFL3, FBXO43,
F8, JAK3, FHIP1A, TMEM201, DCTPP1, SLAMF6, GDNF, SLC25A29, CCNG2, GAB2, RTP1, BLOC1S5, ST8SIA1, CFAP20, BTRC, PAX5, KHNYN, ZBTB46, DDX60L, H3-3B, RTL10, DRD4, GRP, PSTPIP2, RGL1,
SORBS1, PTK2, LMNB1, ENTR1, CHST3, PLD6, SPTA1, SORL1, NAT1, PUDP, NPHP3, ATG2A, ACSL1, ZCCHC24, ISM2, PPM1B, RFNG, PEX11A, NT5DC3, GEMIN2, SDK1, BTBD17, MMD, ITIH5, POFUT1,
ITGA11, COQ2, CKMT1B, LOC100533997, MTMR11, MRPS14, CKMT1A, GYPC, PARS2, PRKCB, TRIB1, TBC1D14, EXPH5, CYP4F8, KCNC1, MAGEA5P, ARHGEF37, NDC1, ENDOV, EGLN3, DDX5, SEC22B, PLA2G4F, NSF, BCDIN3D,
GPX8, CEMIP2, FAM8A1, CC2D1B, PCSK6, ADAM19, TCN2, ZNF701, LANCL2, SLC41A1, HRG, FFAR2, SLC15A2, PTGR2, TTC9, ZNF506, PGBD5, PTGES, DENND1B, DOCK9, HGH1, MUC4, NRCAM, C2orf42, LLGL2,
CGGBP1, TYW1B, FAM185A, BICRAL, SELENON, SLC39A8, TYW1, GMIP, ZZZ3, IL17RD, GPR137C, PODXL, SPPL3, LRTOMT, LRRC20, SLC36A3, SMIM3, STARD13, DIS3L, COMMD6, PDE4D, GNGT2, TMEM121B, MRM1, NPTXR,
NAT2, DYRK2, HHLA2, CES2, TRADD, SVBP, GEM, CCSER2, FBXW11, CRKL, PAFAH1B1, NDE1, ZNF829, ABT1
